Gene list: PMC6851227 F1
Species: Homo sapiens
Database: Enrichr library PFOCR Pathways 2023
Study: PMC6851227
Set type: genes read from a pathway figure of a published paper
Resource: https://pfocr.wikipathways.org/

Genes (9):
- G6PD (glucose-6-phosphate dehydrogenase)
- MTOR (mechanistic target of rapamycin kinase)
- GLS (glutaminase)
- CS (citrate synthase)
- IDH2 (isocitrate dehydrogenase (NADP(+)) 2)
- LDHA (lactate dehydrogenase A)
- IDH1 (isocitrate dehydrogenase (NADP(+)) 1)
- G6PDX
- HK2 (hexokinase 2)
